Organism: Xenopus laevis
Source: Alliance of Genome Resources disease annotations
Evidence codes: IEA electronic annotation

Associated genes (67):
- lamp2.L (lysosomal-associated membrane protein 2 L homeolog): implicated via orthology, IEA based on LAMP2 (Hsa)
- mypn.S (myopalladin S homeolog): implicated via orthology, IEA based on MYPN (Hsa)
- ankrd1.L (ankyrin repeat domain 1 (cardiac muscle) L homeolog): implicated via orthology, IEA based on ANKRD1 (Hsa)
- dsp.L (desmoplakin L homeolog): marker via orthology, IEA based on DSP (Hsa)
- agt.L (angiotensinogen L homeolog): implicated via orthology, IEA based on AGT (Hsa)
- klhl41.L (kelch like family member 41 L homeolog): marker via orthology, IEA based on KLHL41 (Hsa)
- igf1.L (insulin like growth factor 1 L homeolog): marker via orthology, IEA based on IGF1 (Hsa)
- mmp2.S (matrix metallopeptidase 2 S homeolog): marker via orthology, IEA based on MMP2 (Hsa)
- mybpc3.S (myosin binding protein C3 S homeolog): implicated via orthology, IEA based on MYBPC3 (Hsa)
- ace.L (angiotensin I converting enzyme L homeolog): implicated via orthology, IEA based on ACE (Hsa)
- dnmt1.L (DNA methyltransferase 1 L homeolog): marker via orthology, IEA based on DNMT1 (Hsa)
- cacna1c.S (calcium channel, voltage-dependent, L type, alpha 1C subunit S homeolog): implicated via orthology, IEA based on CACNA1C (Hsa)
- ankrd1.S (ankyrin repeat domain 1 (cardiac muscle) S homeolog): implicated via orthology, IEA based on ANKRD1 (Hsa)
- tnnt2.L (troponin T2, cardiac type L homeolog): implicated via orthology, IEA based on TNNT2 (Hsa)
- mypn.L (myopalladin L homeolog): implicated via orthology, IEA based on MYPN (Hsa)
- bcl2.S (B-cell CLL/lymphoma 2 S homeolog): marker via orthology, IEA based on BCL2 (Hsa)
- slc25a4.L (solute carrier family 25 member 4 L homeolog): implicated via orthology, IEA based on SLC25A4 (Hsa)
- cacna1c.L (calcium channel, voltage-dependent, L type, alpha 1C subunit L homeolog): implicated via orthology, IEA based on CACNA1C (Hsa)
- ndufs2.L (NADH:ubiquinone oxidoreductase core subunit S2 L homeolog): implicated via orthology, IEA based on NDUFS2 (Hsa)
- mmp9.2.L (matrix metallopeptidase 9 gene 2 L homeolog): marker via orthology, IEA based on MMP9 (Hsa)
- cacnb2.S (calcium channel, voltage-dependent, beta 2 subunit S homeolog): implicated via orthology, IEA based on CACNB2 (Hsa)
- tnnc1.S (troponin C1, slow skeletal and cardiac typeS homeolog): implicated via orthology, IEA based on TNNC1 (Hsa)
- myh7b.L (myosin, heavy chain 7B, cardiac muscle, beta L homeolog): implicated via orthology, IEA based on MYH7B (Hsa)
- timp2.L (TIMP metallopeptidase inhibitor 2 L homeolog): marker via orthology, IEA based on TIMP2 (Hsa)
- dnmt1.S (DNA methyltransferase 1 S homeolog): marker via orthology, IEA based on DNMT1 (Hsa)
- cox15.L (cytochrome c oxidase assembly homolog COX15 L homeolog): implicated via orthology, IEA based on COX15 (Hsa)
- adgrl4.L (adhesion G protein-coupled receptor L4 L homeolog): marker via orthology, IEA based on ADGRL4 (Hsa)
- igf1r.S (insulin like growth factor 1 receptor S homeolog): marker via orthology, IEA based on IGF1R (Hsa)
- map1lc3a.L (microtubule associated protein 1 light chain 3 alpha L homeolog): marker via orthology, IEA based on MAP1LC3A (Hsa)
- bcl2.L (B-cell CLL/lymphoma 2 L homeolog): marker via orthology, IEA based on BCL2 (Hsa)
- lztr1.S (leucine zipper like post translational regulator 1 S homeolog): implicated via orthology, IEA based on LZTR1 (Hsa)
- map3k7.L (mitogen-activated protein kinase kinase kinase 7 L homeolog): marker via orthology, IEA based on MAP3K7 (Hsa)
- agt.S (angiotensinogen S homeolog): implicated via orthology, IEA based on AGT (Hsa)
- tnnc1.L (troponin C1, slow skeletal and cardiac type L homeolog): implicated via orthology, IEA based on TNNC1 (Hsa)
- klhl41.S (kelch like family member 41 S homeolog): marker via orthology, IEA based on KLHL41 (Hsa)
- becn1.L (beclin 1, autophagy related L homeolog): marker via orthology, IEA based on BECN1 (Hsa)
- igf1r.L (insulin like growth factor 1 receptor L homeolog): marker via orthology, IEA based on IGF1R (Hsa)
- cs.S (citrate synthase S homeolog): implicated via orthology, IEA based on CS (Hsa)
- dsp.S (desmoplakin S homeolog): marker via orthology, IEA based on DSP (Hsa)
- myh7b.S (myosin, heavy chain 7B, cardiac muscle, beta S homeolog): implicated via orthology, IEA based on MYH7B (Hsa)
- mybpc3.L (myosin binding protein C3 L homeolog): implicated via orthology, IEA based on MYBPC3 (Hsa)
- cs.L (citrate synthase L homeolog): implicated via orthology, IEA based on CS (Hsa)
- map1lc3a.S (microtubule associated protein 1 light chain 3 alpha S homeolog): marker via orthology, IEA based on MAP1LC3A (Hsa)
- fhl1.S (four and a half LIM domains 1 S homeolog): marker via orthology, IEA based on FHL1 (Hsa)
- lztr1.L (leucine zipper like post translational regulator 1 L homeolog): implicated via orthology, IEA based on LZTR1 (Hsa)
- sco2.S (synthesis of cytochrome C oxidase 2 S homeolog): implicated via orthology, IEA based on SCO2 (Hsa)
- tnni3.L (troponin I3, cardiac type L homeolog): implicated via orthology, IEA based on TNNI3 (Hsa)
- vcl.S (vinculin S homeolog): implicated via orthology, IEA based on VCL (Hsa)
- csrp3.L (cysteine and glycine rich protein 3 L homeolog): implicated via orthology, IEA based on CSRP3 (Hsa)
- igf1.S (insulin like growth factor 1 S homeolog): marker via orthology, IEA based on IGF1 (Hsa)
- ctsl.L (cathepsin L L homeolog): implicated via orthology, IEA based on CTSL (Hsa)
- map3k7.S (mitogen-activated protein kinase kinase kinase 7 S homeolog): marker via orthology, IEA based on MAP3K7 (Hsa)
- lamp2.S (lysosomal-associated membrane protein 2 S homeolog): implicated via orthology, IEA based on LAMP2 (Hsa)
- mmp1.L (matrix metallopeptidase 1 L homeolog): implicated via orthology, IEA based on MMP1 (Hsa)
- ace2.S (angiotensin converting enzyme 2 S homeolog): marker via orthology, IEA based on ACE2 (Hsa)
- ace2.L (angiotensin converting enzyme 2 L homeolog): marker via orthology, IEA based on ACE2 (Hsa)
- fhl1.L (four and a half LIM domains 1 L homeolog): marker via orthology, IEA based on FHL1 (Hsa)
- cacnb2.L (calcium channel, voltage-dependent, beta 2 subunit L homeolog): implicated via orthology, IEA based on CACNB2 (Hsa)
- adgrl4.S (adhesion G protein-coupled receptor L4 S homeolog): marker via orthology, IEA based on ADGRL4 (Hsa)
- slc25a4.S (solute carrier family 25 member 4 S homeolog): implicated via orthology, IEA based on SLC25A4 (Hsa)
- mmp1.S (matrix metallopeptidase 1 S homeolog): implicated via orthology, IEA based on MMP1 (Hsa)
- mmp9.S (matrix metallopeptidase 9 gene 1 S homeolog): marker via orthology, IEA based on MMP9 (Hsa)
- cox15.S (cytochrome c oxidase assembly homolog COX15 S homeolog): implicated via orthology, IEA based on COX15 (Hsa)
- tnni3.S (troponin I3, cardiac type S homeolog): implicated via orthology, IEA based on TNNI3 (Hsa)
- ndufs2.S (NADH:ubiquinone oxidoreductase core subunit S2 S homeolog): implicated via orthology, IEA based on NDUFS2 (Hsa)
- timp2.S (TIMP metallopeptidase inhibitor 2 S homeolog): marker via orthology, IEA based on TIMP2 (Hsa)
- mmp9.2.S (matrix metallopeptidase 9 gene 2 S homeolog): marker via orthology, IEA based on MMP9 (Hsa)

Further genes annotated to more specific terms (46):
flnc.S, myoz2.L, nexn.S, trim63.S, myl3.S, myl3.L, coa5.L, fnip1.L, cav3.2.S, actc1.L, prkag2.L, myh6.L, tpm1.S, fhod3.L, myh6.S, myo6.S, myl2.S, jph2.L, jph2.S, cav3.2.L, tpm1.L, actc1.S, alpk3.L, myl9.S, prkag2.S,
corin.L, trim63.L, pln.L, myo6.L, corin.S, acad9.S, alpk3.S, tcap.S, myl2.L, pln.S, klhl24.L, fnip1.S, nexn.L, coa6.L, myoz2.S, coa5.S, myl9.L, klhl24.S, cav3.L, tcap.L, flnc.L

Disease: hypertrophic cardiomyopathy
An intrinsic cardiomyopathy that is characterized by abnormal thickening (hypertrophy) of the heart without any obvious cause.
Identifier: DOID:11984
Synonyms: hypertrophic cardiomyopathies; hypertrophic obstructive cardiomyopathies; hypertrophic obstructive cardiomyopathy
Parent terms: is a intrinsic cardiomyopathy; is a subvalvular aortic stenosis
Child terms with annotated genes: COX deficiency, infantile mitochondrial myopathy (6); immunodeficiency 93 (2); familial hypertrophic cardiomyopathy (49); nuclear type mitochondrial complex I deficiency 20 (1)
